Lupus Erythematosus, Systemic
Homo sapiens, Enrichr library PhenGenI Association 2021

Set type: genes mapped to variants associated with a trait
Resource: https://www.ncbi.nlm.nih.gov/gap/phegeni

Genes (487):
ABCF1, ABT1, ACTBL2, ADCY7, ADGRL2, ADRA1B, AFF1, AHI1, AHI1-DT, AHNAK2, AIMP1P2, ALDH7A1P4, ANKRD44, ANKRD44-IT1, ANKRD55, ANKS1A, AP5B1, APIP, APOBEC4, APOM, ARID5B, ARMH4, ASS1P7, ATG16L1, ATG4C,
ATG5, ATP6V1G3, ATP8A2P1, ATXN1, ATXN2, ATXN2L, AUH, BACH2, BAG6, BANK1, BARX2, BHLHE40, BIN1, BLK, BLTP3A, BMPER, BRINP3, BTBD8, BTF3L4P3, BTN2A1, BTN3A2, BTNL2, C1orf146, C1orf21, C2,
C6orf15, CAMK1D, CARD9, CARINH, CBLN2, CCDC167, CCDC38, CD44, CD80, CDHR5, CDK12, CDK18, CDKN1B, CDRT15P1, CERCAM, CETN3, CFB, CHIA, CLDN10, CLEC16A, CMC1, CNTN6, COG6, COL25A1, CPT2P1,
CRB1, CREBL2, CSNK2B, CTNNA3, CWC22, CYCSP20, CYTL1, DAG1, DCTD, DDA1, DDO, DDR1, DDX6, DGUOK-AS1, DLG2, DLL1, DRAM1, DXO, EDEM3, EFL1P2, EHMT2, ELF1, EOMES, EPHA5, EPHX1,
ERAP2, ETS1, FAM167A, FAM171A1, FAP, FCGR2A, FCRLA, FLI1, FLJ20712, FLJ38122, FLJ46066, FNBP1, FUT2, GAS1, GATA4, GDF15, GLTPD2, GMEB2, GPANK1, GPHRP1, GPR19, GPR35, GPSM3, GRB2, GRXCR1,
GSDMB, GSX2, GTF2IRD1, GTSCR1, GYPC, H1-5, H2BC15, H2BC16P, HCG15, HCG17, HCG18, HCG22, HCG23, HCG26, HCG27, HCG9, HECW1, HFM1, HIP1, HIPK2, HIVEP3, HLA-B, HLA-DOB, HLA-DQA1, HLA-DQA2,
HLA-DQB1, HLA-DQB2, HLA-DRA, HLA-DRB1, HLA-DRB9, HLA-L, HLA-N, HLA-S, HLA-X, HNRNPA1P41, HSD3BP5, HSP90AA6P, HSPA1B, ICAM3, ID4, IFIH1, IGF2, IGF2-AS, IKBKE, IKZF1, IKZF2, IKZF3, IL10, IL12A-AS1, IL12RB2,
IL21-AS1, IL23R, IL2RA, IL6RP1, INS-IGF2, IRAK1, IRF5, IRF7, ITGA8, ITGAM, ITGAX, ITIH5, JAK2, JAZF1, KCP, KDM4C, KEAP1, KIAA0319L, KIRREL3-AS3, KIZ, KRT18P4, KRT8P37, LAMC1, LAMC2, LBH,
LDHAP1, LEF1, LINC00208, LINC00243, LINC00460, LINC00466, LINC00578, LINC00603, LINC00616, LINC00639, LINC00640, LINC00708, LINC00892, LINC00923, LINC00993, LINC01012, LINC01019, LINC01082, LINC01088, LINC01108, LINC01206, LINC01250, LOC100130476, LOC100506023, LOC101928984,
LOC102723568, LOC102723768, LOC102725019, LOC285819, LOC401478, LPP, LRRC18, LRRC4C, LRRC63, LRRK2, LURAP1L, LURAP1L-AS1, LY6G5B, LY6G6C, LYST, MAPRE1P1, MAS1LP1, ME2P1, MECP2, MED1, MICA, MICB, MICC, MIR124-1, MIR1305,
MIR1343, MIR210HG, MIR3135B, MIR3142, MIR3144, MIR3202-2, MIR3660, MIR4268, MIR4301, MIR4462, MIR4464, MIR4772, MIR548BA, MIR548H3, MIR5580, MIR6082, MIR6090, MIR6774, MIR6832, MIR8062, MIR934, MSH5, MSH5-SAPCD1, MSRA, MTCO3P1,
MTG1, MTND5P30, MUC21, MUC22, MUCL3, NAALADL2, NADSYN1, NAPGP2, NCF2, NCR3, NDUFB8P3, NEGR1, NEGR1-IT1, NIN, NKD1, NKX2-3, NOTCH4, NPIPB6, NR0B1, NR4A2, NTNG2, OR12D3, OR2AD1P, OR4A15, OR7E31P,
P2RY2, PCDH18, PCNX3, PDE4A, PDK1P1, PGAM1P1, PGBD1, PGPEP1, PHRF1, PHTF1, PLD2, PLD4, PLXNA4, PNP, POLR1H, PPCDC, PPP1R11, PPP1R3B, PRDM1, PRKG1, PRNT, PRPF18, PRPS2, PRR14, PRRC2A,
PRSS54, PSMB6, PSORS1C1, PTGER4, PTPN22, PTPRC, PTTG1, PUM1, PVT1, PXK, RABGAP1L, RAD51B, RASGRP3, RASSF2, RCC2P8, RGL1, RNA5SP374, RNA5SP73, RNF10P1, RNF39, RNU4ATAC2P, RPEL1, RPL13AP15, RPL15P16, RPL18P8,
RPL22P13, RPL23AP12, RPL23AP38, RPL23AP57, RPL23P4, RPL26P11, RPL31P11, RPL31P35, RPL34P3, RPL35AP19, RPL35P9, RPL36AP45, RPL5P6, RPL6P17, RPL6P25, RPL7AP9, RPL7P13, RPL9P24, RPS10P13, RPS14P1, RPS3AP46, RPS3AP54, RPS6P13, RPS7P7, RPSAP42,
RPSAP64, RTKN2, RUNX1-IT1, SAMD9L, SBK1, SCAMP5, SCARB1, SCHLAP1, SCN10A, SCN11A, SEC61G, SETX, SEZ6L2, SFMBT2, SIPA1, SKIC2, SLC12A1, SLC15A4, SLC1A7, SLC22A11, SLC22A12, SLC25A28, SLC25A38P1, SLC29A3, SLC44A4,
SLC5A11, SLC60A1, SLC6A15, SLC9A4, SMAD3, SNAI1, SNORD61, SNRPC, SNTB1, SPATA8, SPMIP7, SPRED2, SRRM1P3, SRRM4, SRSF10P2, STAT4, STMN3, SUOX, TASL, TCF19, TCF7, TES, TFEC, TMC2, TMPRSS5,
TMX1, TNFAIP3, TNFSF15, TNFSF4, TNIP1, TNKS, TNPO3, TNXB, TOB2P1, TPI1P2, TRA-AGC2-2, TRA-AGC4-1, TRA-AGC6-1, TRA-CGC2-1, TREH, TRF-GAA3-1, TRIM9, TRK-TTT4-1, TRK-TTT7-1, TRK-TTT9-1, TRR-CCG1-2, TRR-CCG1-3, TRR-TCT5-1, TRV-AAC1-5, TRX-CAT1-7,
TSBP1, TSLIG3B, TSPAN11, TTF1, TUBBP3, TYK2, UBDP1, UBE2L3, UBQLN1P1, UQCRFS1P3, UQCRHP1, VARS2, VDAC1, VN1R14P, VWA7, WASF5P, WDFY4, WHR1, YDJC, YPEL5, YWHAQP1, YWHAQP7, ZBTB12, ZFP90, ZKSCAN4,
ZKSCAN8P1, ZMIZ1, ZNF112, ZNF311, ZNF365, ZNF603P, ZNF689, ZNF697, ZPBP2, ZSCAN12P1, ZSCAN26, ZSCAN31
